# adermatoglyphia

Organism: Mus musculus
Source: Alliance of Genome Resources disease annotations
Evidence codes: IEA electronic annotation

A skin disease characterized by lack of epidermal ridges on the fingers, toes, palms and soles that has material basis in heterozygous mutation in the SMARCAD1 gene on chromosome 4q22.3.

Associated genes (1):
- Smarcad1 (SNF2 related chromatin remodeling ATPase with DExD box 1): implicated via orthology, IEA based on SMARCAD1 (Hsa)

Identifier: DOID:0111357
Synonyms: absence of fingerprints; ADERM; ADG; congenital absence of fingerprints; immigration delay disease; isolated congenital adermatoglyphia
Parent terms: is a autosomal dominant disease; is a Genetic Skin Diseases
